GO term: deltoid tuberosity development
Species: Homo sapiens
Database: Gene Ontology annotations
Description: The process whose specific outcome is the progression of the deltoid tuberosity over time, from its formation to the mature structure. The deltoid tuberosity is the region on the shaft of the humerus to which the deltoid muscle attaches. The deltoid tuberosity develops through endochondral ossification in a two-phase process; an initiating tendon-dependent phase, and a muscle-dependent growth phase.
Identifier: GO:0035993
Parent terms: is a animal gross anatomical part developmental process; part of limb development; part of bone development
Aspect: biological process
Evidence codes: IEA electronic annotation; IMP mutant phenotype; ISS sequence or structural similarity

Genes annotated directly (3):
- SCX (scleraxis bHLH transcription factor): involved in, ISS
- BMP4 (bone morphogenetic protein 4): involved in, ISS; IEA
- PITX2 (paired like homeodomain 2): involved in, IMP PMID:18312615; IEA
